# meiotic DNA integrity checkpoint signaling

Organism: Aspergillus nidulans FGSC A4
Source: Gene Ontology annotations
Aspect: biological process
Evidence codes: IBA biological aspect of ancestor

A signal transduction process that controls cell cycle progression in response to changes in DNA structure by monitoring the integrity of the DNA during meiosis. The DNA integrity checkpoint begins with detection of DNA damage, defects in DNA structure or DNA replication, and ends with signal transduction.

Genes annotated directly (1):
- ANIA_06616 (protein nuvG): involved in, IBA

Identifier: GO:0044778
Synonyms: meiotic DNA integrity checkpoint
Parent terms: is a DNA integrity checkpoint signaling; is a meiotic cell cycle checkpoint signaling
